microRNA set: GO0003198 epithelial to mesenchymal transition involved in endocardial cushion formation
Species: Rattus norvegicus
Database: miEAA, miRWalk GO mature

microRNAs (1):
- rno-miR-34a-5p
